GO term: S100 protein binding
Species: Bos taurus
Database: Gene Ontology annotations
Description: Binding to a S100 protein. S100 is a small calcium and zinc binding protein produced in astrocytes that is implicated in Alzheimer's disease, Down Syndrome and ALS.
Identifier: GO:0044548
Synonyms: S100 binding
Parent terms: is a protein binding
Aspect: molecular function
Evidence codes: IBA biological aspect of ancestor; IEA electronic annotation; ISS sequence or structural similarity

Genes annotated directly (5):
- A0A3Q1LKR4: enables, IBA
- ANXA11 (annexin A11): enables, ISS
- FGF1 (fibroblast growth factor 1): enables, ISS; IEA
- S100A1 (S100 calcium binding protein A1): enables, IBA
- S100B (S100 calcium binding protein B): enables, ISS; IBA; IEA

Genes annotated directly: enables, IEA (6):
A0AAA9TJX2, AGER, AHNAK, CACYBP, IQGAP1, KCNK3
